Gene set: syndecan
Organism: Homo sapiens
Source: Harmonizome dataset GeneRIF Biological Term Annotations
Set type: biological term
Association: gene-biological term associations from literature-supported statements describing functions of genes
Measurement: association by literature curation

Genes (23):
- ADAM17 (ADAM metallopeptidase domain 17)
- ARHGEF2 (Rho/Rac guanine nucleotide exchange factor 2)
- CASK (calcium/calmodulin dependent serine protein kinase)
- CSTA (cystatin A)
- DSP (desmoplakin)
- ERBB2 (erb-b2 receptor tyrosine kinase 2)
- FGF2 (fibroblast growth factor 2)
- FGFR1 (fibroblast growth factor receptor 1)
- FGFR2 (fibroblast growth factor receptor 2)
- GJA1 (gap junction protein alpha 1)
- IGF1 (insulin like growth factor 1)
- IGFBP7 (insulin like growth factor binding protein 7)
- ITGA2 (integrin subunit alpha 2)
- ITGB1 (integrin subunit beta 1)
- MMP9 (matrix metallopeptidase 9)
- NF1 (neurofibromin 1)
- PPARG (peroxisome proliferator activated receptor gamma)
- SDC1 (syndecan 1)
- SDC2 (syndecan 2)
- SDC3 (syndecan 3)
- SDC4 (syndecan 4)
- SNAI1 (snail family transcriptional repressor 1)
- WNT5A (Wnt family member 5A)
